GO term: transport along microtubule
Species: Saccharomyces cerevisiae S288C
Database: Gene Ontology annotations
Description: The movement of organelles or other particles from one location in the cell to another along microtubules, driven by motor activity.
Identifier: GO:0010970
Synonyms: establishment of localization by movement along microtubule; movement along microtubule
Parent terms: is a microtubule-based movement; is a cytoskeleton-dependent intracellular transport; is a microtubule-based transport
Child terms with annotated genes: organelle transport along microtubule (25); protein transport along microtubule (11)
Aspect: biological process
Evidence codes: IBA biological aspect of ancestor; IEA electronic annotation

Genes annotated directly (2):
- KIP3 (tubulin-dependent ATPase KIP3): involved in, IEA
- PAC11 (dynein intermediate chain): involved in, IBA

Further genes annotated to more specific terms (33):
- LDB18 (Ldb18p)
- MPS3 (Mps3p)
- KAR3 (Kar3p)
- HSK3 (Hsk3p)
- DAD1 (Dad1p)
- LDM1 (myosin adaptor LDM1)
- TUB1 (alpha-tubulin TUB1)
- DAM1 (Dam1p)
- CIK1 (Cik1p)
- ARP10 (Arp10p)
- DAD2 (Dad2p)
- YHC3 (amino acid transporter YHC3)
- NIP100 (Nip100p)
- DYN3 (dynein light intermediate chain)
- PAC1 (Pac1p)
- SPC34 (Spc34p)
- JNM1 (Jnm1p)
- ARP1 (actin-related protein 1)
- BIM1 (microtubule-binding protein BIM1)
- DAD4 (Dad4p)
- DYN1 (dynein heavy chain)
- SPC19 (Spc19p)
- DUO1 (Duo1p)
- DAD3 (Dad3p)
- GPA1 (guanine nucleotide-binding protein subunit alpha)
- NUM1 (Num1p)
- NDL1 (Ndl1p)
- ASK1 (Ask1p)
- BIK1 (Bik1p)
- KIP2 (Kip2p)
- DYN2 (dynein light chain)
- TUB3 (alpha-tubulin TUB3)
- KAR9 (Kar9p)
